Organism: Homo sapiens
Source: miEAA, GO Annotations indirect mature

microRNAs (32):
hsa-miR-495-5p, hsa-miR-6512-3p, hsa-miR-6849-3p, hsa-miR-1827, hsa-miR-196a-3p, hsa-miR-6860, hsa-miR-6720-5p, hsa-miR-3187-5p, hsa-miR-1285-3p, hsa-miR-939-3p, hsa-miR-4793-3p, hsa-miR-650, hsa-miR-455-3p, hsa-miR-192-5p, hsa-miR-5189-5p, hsa-miR-6516-5p, hsa-miR-766-3p, hsa-miR-6499-3p, hsa-miR-1247-3p, hsa-miR-612, hsa-miR-6807-5p, hsa-miR-96-5p, hsa-let-7e-5p, hsa-miR-298, hsa-miR-3612,
hsa-miR-1228-3p, hsa-miR-661, hsa-miR-1910-3p, hsa-miR-215-5p, hsa-miR-508-5p, hsa-miR-6511a-5p, hsa-miR-7703

microRNA set: cellular response to alkaloid (GO:0071312)
